ABHD17B (Homo sapiens): relations recorded in MSigDB transcription factor motif sets

ABHD17B has its expression controlled by ALX1; ESRRA; FOXO4; JUN; MYC; MYCN; NF1; PITX2; PRRX2; TLX2; TRAF4.